Organism: Homo sapiens
Source: MSigDB 2026.2.Hs, GO biological process

Members (350):
SCX, CACNA1C, MMP8, STOX1, SOX2, MBNL1, DUSP2, STRC, DVL1, CTNNB1, PRICKLE1, APOA1, ZNF358, MTHFD1, DLL1, CER1, WLS, MMP15, SHH, VTN, TBX2, CREBBP, IFT122, PALS1, MAP2K5,
NPHP3, LAMA3, FOXN4, IL1RN, BCL10, APELA, SOX17, PLS1, IRX2, ITGB2, LMO4, RYR2, FOXF1, NIPBL, GJA1, GSC-DT, HOXA3, COBL, SALL1, SP9, DNAAF19, ENG, HOXA4, ITGA2, SMAD2,
RBPMS2, TMIE, ALX1, DYNC2I1, FN1, MMP14, TAF10, HMGA2, SOD1, FBN1, BBS5, KDF1, WHRN, EPHB2, ITGA7, TMEM107, IHH, ITGB5, COL11A1, FOLR1, PDZD7, FOXC1, FOXL2, CLRN2, MMP2,
POU5F1, TGFB2, EYA4, MSX2, BBS7, BBS4, PLXNB2, KCNQ1, DUSP4, SRF, GATA4, LAMB1, MYO6, ASB2, PKD2, SOX18, CCDC39, WNT5A, DNAAF1, NOG, HAND1, HPN, USH1C, DVL2, COL8A1,
FOXF2, MACROH2A1, GATA3, SMO, NR4A3, GRHL3, GLI3, MTHFR, SOX9, EFEMP1, GPC3, VASP, EYA2, GSC, LAMB3, MIR150, COL4A2, ITGB3, HOXC11, TGFB1, PDGFRA, NDRG4, GREM1, TSLIG2, FZD7,
BRD3, GLI2, HOXC9, GDNF, TBX1, MFAP2, COL2A1, FGF2, HTR2B, TENM4, PITX1, LHX1, ZBTB16, SNAI1, TRAF6, FGFR2, TPRN, PROX1, FLRT3, SIX3, ALDH1A3, SULF1, NKX2-5, ITGA4, MIR145,
MEGF8, STRA6, DSCAML1, MTHFD1L, OTX2, HOXD11, IL10, WNT7A, TGFBR1, TBX19, MFAP5, APLNR, MICAL2, ITGA3, FUZ, TBX3, BMP7, IRX3, WNT3A, INHBA, BMP4, MESP1, WNT7B, UGDH, ZIC1,
CDC73, NEUROD1, MUSTN1, NODAL, MIR1-1, DUSP5, FOXH1, KDM6B, DCANP1, FLT1, COL5A2, HDAC1, NANOG, COL5A1, CCDC40, COL12A1, TBXT, MYO3A, GRHL2, TSC2, EDNRA, ACVR1, ITGAV, POGLUT1, SLC39A12,
PAX2, ITGA8, FOXE1, TH, SIX1, PTCH1, ITGB4, HIPK2, EOMES, SKI, SIX2, MYH3, OTOP1, MEF2C, HES5, SMAD4, AHDC1, HOXA9, ROCK1, CRB2, ATP6V1B1, CHD7, TCF21, DUSP1, NECTIN3,
TGFBR2, MKKS, SPARC, HOXD9, MSGN1, ADIPOQ, WNK1, MIR221, LBX2, HIPK1, HOXD13, HDAC2, MYO3B, NECTIN1, MIXL1, SEMA4C, HOXA13, GREM2, WDPCP, BMPR2, CEP290, ROCK2, HOXB9, MAP3K20, POU3F4,
SETD2, CELSR1, VANGL2, INTU, NOTCH1, TBX20, OFD1, SOX8, MIR200C, COL6A1, CTR9, MAPK7, PROX2, IGF2, TMED2, LEO1, CYP26B1, YTHDF2, LMBRD1, HOXB3, YBX1, LRP2, RNF207, HOXB4, ITGA5,
HOXC4, ATP8A2, EYA1, TBX5, ZNF281, STIL, KDM2B, ITGB1, TWIST1, WNT5B, SIX4, FGF8, EIF4A3, RALA, TRIM15, ZNF568, MMP9, SCRIB, TBX18, COL7A1, ZIC3, ANKRD24, RBP4, MSX1, NOTCH2,
IRX1, RACK1, DACT1, DLC1, BMP5, AFF3, TFAP2A, TCAP, FBXW4, OSR1, HES1, OSR2, NAT8B, SOX11, ATOH8, IRX5, PAX8, MYADM, SOBP, ECE1, SETDB2, HOXD4, KLF4, SLC44A4, NEUROG1,
REST, TBX4, DLL4, MESP2, FOXA2, SOX7, DEAF1, PAF1, ID2, FZD5, TIFAB, RARG, PHACTR4, PPP1R35, HOXD3, FBN2, TASOR, RTF1, TTC39C, DKK1, HOXA1, HOXA11, KIF16B, WNT8B, WNT16

Gene list: GOBP_EMBRYONIC_MORPHOGENESIS
embryonic morphogenesis
Exact source: GO:0048598
